GOCC_COMPLEX_OF_COLLAGEN_TRIMERS
Mus musculus, MSigDB 2026.2.Mm, GO cellular component

complex of collagen trimers

Exact source: GO:0098644

Members (37):
Col6a6, Col14a1, Col4a1, Col4a3, Col6a2, Col1a2, Col4a2, Dcn, Col27a1, Col7a1, Col4a5, Col12a1, Col24a1, Col10a1, Col3a1, Col6a4, Col16a1, Col5a2, Col9a3, Col6a1, Col8a2, Col9a2, Col2a1, Lum, Col1a1,
Col22a1, Col9a1, Col6a3, Col5a3, Col8a1, Col4a6, Col11a2, Col20a1, Col6a5, Col11a1, Col5a1, Col4a4
